Organism: Canis lupus familiaris
Source: Gene Ontology annotations
Aspect: biological process
Evidence codes: IEA electronic annotation

Genes annotated directly (1):
- MOS (MOS proto-oncogene, serine/threonine kinase): involved in, IEA

Further genes annotated to more specific terms (2):
- CHFR (checkpoint with forkhead and ring finger domains)
- TTK (TTK protein kinase)

GO term: negative regulation of metaphase/anaphase transition of meiotic cell cycle
Any process that stops, prevents or reduces the frequency, rate or extent of metaphase/anaphase transition of meiotic cell cycle.
Identifier: GO:1902103
Synonyms: down regulation of meiotic metaphase/anaphase transition; down regulation of metaphase/anaphase transition of meiotic cell cycle; down-regulation of meiotic metaphase/anaphase transition; down-regulation of metaphase/anaphase transition of meiotic cell cycle; downregulation of meiotic metaphase/anaphase transition; downregulation of metaphase/anaphase transition of meiotic cell cycle
Parent terms: is a negative regulation of meiotic cell cycle phase transition; is a negative regulation of metaphase/anaphase transition of cell cycle; is a regulation of metaphase/anaphase transition of meiotic cell cycle; is a negative regulation of meiotic chromosome separation
Regulates: negatively regulates metaphase/anaphase transition of meiotic cell cycle
Child terms with annotated genes: meiotic spindle checkpoint signaling (2)
